# Serine

Organism: Homo sapiens
Source: Enrichr library Metabolomics Workbench Metabolites 2022
Set type: enzymes and proteins linked to a metabolite
Resource: https://www.metabolomicsworkbench.org/

Genes (11):
- SHMT1 (serine hydroxymethyltransferase 1)
- SARS2 (seryl-tRNA synthetase 2, mitochondrial)
- PTDSS2 (phosphatidylserine synthase 2)
- PTDSS1 (phosphatidylserine synthase 1)
- SPTLC2 (serine palmitoyltransferase long chain base subunit 2)
- SHMT2 (serine hydroxymethyltransferase 2)
- SDS (serine dehydratase)
- CBS (cystathionine beta-synthase)
- SRR (serine racemase)
- SPTLC1 (serine palmitoyltransferase long chain base subunit 1)
- PSPH (phosphoserine phosphatase)
